Relations of Homo sapiens RPN1 in curated interaction databases, through Pathway Commons (part 2 of 2)

RPN1 interacts with MOCOS (IntAct) [PMID 28877994]; MOSPD2 (BioGRID) [PMID 34079125]; MOV10 (IntAct) [PMID 28877994]; MPRIP (IntAct) [PMID 28877994]; MSI2 (IntAct) [PMID 28877994]; MT-CO2 (BioGRID) [PMID 26344197]; MTCH1 (BioGRID) [PMID 26344197]; MTCH2 (BioGRID) [PMID 26344197]; MTDH (BioGRID) [PMID 34079125]; MTUS1 (IntAct) [PMID 28877994]; MTUS2 (IntAct) [PMID 28877994]; MVP (IntAct) [PMID 28877994]; MXRA7 (BioGRID) [PMID 34079125]; MYBL2 (BioGRID) [PMID 35271311]; MYC (IntAct/BioGRID) [PMID 17314511, 29467282, 35013218, 35140242, 36424410]; MYCN (BioGRID) [PMID 35013218]; MYH9 (IntAct) [PMID 28877994]; MYL12B (IntAct) [PMID 28877994]; MYL6 (IntAct) [PMID 28877994]; MYO18A (IntAct) [PMID 28877994]; MYO1B (IntAct) [PMID 28877994]; MYO1D (IntAct) [PMID 28877994]; MYO6 (IntAct) [PMID 28877994]; MYOF (IntAct) [PMID 28877994]; NACA (IntAct) [PMID 28877994].
RPN1 interacts with NAGK (IntAct) [PMID 28877994]; NAP1L1 (IntAct) [PMID 28877994]; NAPA (IntAct) [PMID 28877994]; NAPG (IntAct) [PMID 28877994]; NBAS (BioGRID) [PMID 32788342, 34079125]; NCAPD3 (IntAct) [PMID 29028794]; NCBP1 (IntAct) [PMID 28877994]; NCDN (BioGRID) [PMID 28561026]; NCL (IntAct) [PMID 28877994]; NCLN (BioGRID) [PMID 35271311]; NDC1 (BioGRID) [PMID 34079125]; NDE1 (IntAct) [PMID 28877994]; NDUFA12 (BioGRID) [PMID 26344197]; NDUFB8 (BioGRID) [PMID 26344197]; NDUFB9 (BioGRID) [PMID 26344197]; NDUFS2 (IntAct) [PMID 28877994]; NECAP1 (IntAct) [PMID 28877994]; NEK4 (IntAct/BioGRID) [PMID 25798074]; NELFB (BioGRID) [PMID 20305087]; NETO2 (BioGRID) [PMID 32788342]; NFX1 (BioGRID) [PMID 31059266]; NFXL1 (BioGRID) [PMID 35271311]; NHERF2 (IntAct) [PMID 28877994]; NHS (BioGRID) [PMID 10588643]; NIPSNAP2 (BioGRID) [PMID 31536960].
RPN1 interacts with NOC2L (BioGRID) [PMID 34079125]; NOMO1 (BioGRID) [PMID 26344197]; NOMO2 (BioGRID) [PMID 26344197]; NOP56 (BioGRID) [PMID 34079125]; NOTCH2 (BioGRID) [PMID 34079125]; NPC1 (BioGRID) [PMID 34079125]; NPM1 (IntAct) [PMID 28877994]; NR2C2 (BioGRID) [PMID 30463901]; NR3C1 (BioGRID) [PMID 35124280]; NSDHL (BioGRID) [PMID 34079125]; NSF (IntAct) [PMID 28877994]; NSG1 (BioGRID) [PMID 35271311]; NTNG1 (IntAct/BioGRID) [PMID 30021884]; NTRK1 (BioGRID) [PMID 25921289]; NTRK3 (IntAct/BioGRID) [PMID 35384245]; NUBP2 (BioGRID) [PMID 34079125]; NUDC (IntAct) [PMID 28877994]; NUFIP2 (IntAct) [PMID 28877994]; NUMB (IntAct) [PMID 28877994]; NUP107 (BioGRID) [PMID 34079125]; NUP160 (BioGRID) [PMID 34079125]; NUP205 (DIP) [PMID 25210169]; NUP210 (BioGRID) [PMID 34079125]; NWD1 (IntAct) [PMID 28877994]; OAS1 (IntAct) [PMID 28877994].
RPN1 interacts with OAT (IntAct) [PMID 28877994]; OBSL1 (BioGRID) [PMID 31343991]; OCLN (IntAct/BioGRID) [PMID 28877994, 34079125]; OCRL (IntAct) [PMID 28877994]; OGT (IntAct) [PMID 28877994]; OLA1 (IntAct) [PMID 28877994]; OS9 (IntAct/BioGRID) [PMID 18264092, 18711132, 22119785]; OSBPL8 (IntAct/BioGRID) [PMID 28877994, 34079125]; OST4 (IntAct/BioGRID) [PMID 23606741, 31831667, 35271311]; OSTC (IntAct/BioGRID) [PMID 31831667, 35271311]; OTUB1 (IntAct) [PMID 26752685]; OTULINL (BioGRID) [PMID 31056421]; P2RY6 (IntAct/BioGRID) [PMID 30833792]; P4HB (IntAct) [PMID 28877994]; PA2G4 (IntAct) [PMID 28877994]; PABPC1 (IntAct) [PMID 28877994]; PACRGL (BioGRID) [PMID 35271311]; PACSIN2 (IntAct) [PMID 28877994]; PAGE4 (BioGRID) [PMID 32698014]; PAICS (IntAct) [PMID 28877994]; PALM (IntAct) [PMID 28877994]; PALM2AKAP2 (IntAct) [PMID 28877994]; PALM3 (IntAct) [PMID 28877994]; PALS1 (IntAct) [PMID 28877994]; PANX2 (IntAct/BioGRID) [PMID 30021884].
RPN1 interacts with PATL1 (IntAct) [PMID 28877994]; PAWR (IntAct) [PMID 28877994]; PBX4 (IntAct/BioGRID) [PMID 30021884]; PBXIP1 (IntAct/BioGRID) [PMID 28877994, 34079125]; PC (BioGRID) [PMID 26344197]; PCBP1 (IntAct) [PMID 28877994]; PCBP2 (IntAct) [PMID 28877994]; PCNA (IntAct) [PMID 28877994]; PCYT1A (IntAct) [PMID 28877994]; PDCL (BioGRID) [PMID 34079125]; PDE3B (BioGRID) [PMID 34079125]; PDHA1 (IntAct/BioGRID) [PMID 28877994, 29128334]; PDIA4 (BioGRID) [PMID 34079125]; PDIA5 (IntAct/BioGRID) [PMID 30021884]; PDIA6 (BioGRID) [PMID 26344197]; PDLIM1 (IntAct) [PMID 28877994]; PDLIM2 (IntAct) [PMID 28877994]; PDZD8 (BioGRID) [PMID 34079125]; PEX3 (BioGRID) [PMID 34079125]; PGD (IntAct) [PMID 28877994]; PGK1 (IntAct) [PMID 28877994]; PGRMC1 (BioGRID) [PMID 34079125, 35271311]; PGRMC2 (BioGRID) [PMID 34079125, 35271311]; PHB1 (BioGRID) [PMID 27025967, 34079125]; PHB2 (IntAct) [PMID 28877994].
RPN1 interacts with PHF8 (BioGRID) [PMID 35271311]; PHGDH (IntAct) [PMID 28877994]; PHOSPHO1 (IntAct/BioGRID) [PMID 28330616]; PICALM (IntAct/BioGRID) [PMID 28877994, 35271311]; PIGB (BioGRID) [PMID 34079125]; PIGK (BioGRID) [PMID 34079125]; PIGO (BioGRID) [PMID 34079125]; PIGT (BioGRID) [PMID 34079125]; PIGU (BioGRID) [PMID 32788342, 34079125]; PIGW (BioGRID) [PMID 34079125]; PIK3C2A (IntAct) [PMID 28877994]; PINK1 (BioGRID) [PMID 31300519]; PKM (BioGRID) [PMID 26344197]; PKMYT1 (BioGRID) [PMID 34079125]; PLAGL1 (BioGRID) [PMID 35271311]; PLBD1 (IntAct) [PMID 28877994]; PLD3 (BioGRID) [PMID 34079125]; PLEKHA4 (BioGRID) [PMID 31091453]; PLEKHA7 (IntAct) [PMID 28877994]; PLEKHG3 (IntAct) [PMID 28877994]; PLEKHG4 (IntAct/BioGRID) [PMID 32203420]; PLIN3 (IntAct) [PMID 28877994]; PLS1 (IntAct) [PMID 28877994]; PLS3 (IntAct) [PMID 28877994]; PLXNB2 (BioGRID) [PMID 34079125].
RPN1 interacts with PNN (IntAct) [PMID 28877994]; POLD1 (BioGRID) [PMID 27684187]; POLDIP2 (IntAct) [PMID 28877994]; POLR1G (BioGRID) [PMID 34079125]; POLR3C (IntAct/BioGRID) [PMID 30021884]; POMK (IntAct/BioGRID) [PMID 32707033]; PON2 (IntAct) [PMID 28877994]; POR (BioGRID) [PMID 34079125, 35271311]; POTEE (IntAct) [PMID 28877994]; PPA1 (IntAct) [PMID 28877994]; PPEF1 (IntAct/BioGRID) [PMID 28330616]; PPIB (BioGRID) [PMID 26344197]; PPL (IntAct) [PMID 28877994]; PPME1 (IntAct) [PMID 28877994]; PPP1CA (IntAct) [PMID 28877994]; PPP1CB (IntAct) [PMID 28877994]; PPP1R12A (IntAct/BioGRID) [PMID 28877994, 30021884]; PPP1R13L (DIP) [PMID 25210169]; PPP1R9B (IntAct) [PMID 28877994]; PPP2CB (IntAct) [PMID 28877994]; PPP2R1A (IntAct/BioGRID) [PMID 26344197, 28877994]; PPP2R1B (BioGRID) [PMID 26344197]; PPT1 (BioGRID) [PMID 26217791]; PRAF2 (BioGRID) [PMID 34079125]; PRC1 (BioGRID) [PMID 31586073].
RPN1 interacts with PRDM16 (BioGRID) [PMID 30462309]; PREB (BioGRID) [PMID 34079125]; PRKACA (IntAct) [PMID 28877994]; PRKAG1 (IntAct) [PMID 28877994]; PRKDC (DIP) [PMID 25210169]; PRKN (BioGRID) [PMID 32929329, 35256949, 35509820]; PRMT1 (IntAct) [PMID 28877994]; PRMT5 (IntAct) [PMID 28877994]; PROCR (IntAct) [PMID 28877994]; PRPF19 (BioGRID) [PMID 26344197]; PRPSAP2 (IntAct) [PMID 28877994]; PRSS8 (IntAct) [PMID 28877994]; PSEN1 (IntAct) [PMID 25959826]; PSMC1 (IntAct/BioGRID) [PMID 24811749, 26344197]; PSMC2 (IntAct/BioGRID) [PMID 24811749, 26344197]; PSMC3 (IntAct/BioGRID) [PMID 24811749, 26344197]; PSMC4 (IntAct/BioGRID) [PMID 24811749, 34079125]; PSMC5 (IntAct/BioGRID) [PMID 24811749, 26344197, 28877994]; PSMC6 (IntAct) [PMID 24811749, 28877994]; PSMD11 (IntAct) [PMID 24811749, 28877994]; PSMD12 (IntAct) [PMID 24811749]; PSMD13 (IntAct) [PMID 24811749, 28877994]; PSMD14 (IntAct/BioGRID) [PMID 24811749, 30745168]; PSMD3 (IntAct) [PMID 24811749]; PSMD4 (IntAct) [PMID 24811749].
RPN1 interacts with PSMD6 (IntAct) [PMID 24811749, 28877994]; PSMD7 (IntAct) [PMID 24811749, 28877994]; PSMD8 (IntAct) [PMID 24811749]; PSME3 (IntAct) [PMID 24811749]; PTBP1 (IntAct) [PMID 28877994]; PTCH1 (BioGRID) [PMID 26885983]; PTDSS1 (BioGRID) [PMID 34079125]; PTPN1 (BioGRID) [PMID 32877691, 34079125]; PTPN2 (BioGRID) [PMID 34079125]; PTPN23 (IntAct/BioGRID) [PMID 28330616]; PTPN5 (IntAct/BioGRID) [PMID 28330616]; PURA (IntAct) [PMID 28877994]; PXMP2 (BioGRID) [PMID 34079125]; QARS1 (IntAct) [PMID 28877994]; QPRT (IntAct) [PMID 28877994]; RAB1A (BioGRID) [PMID 26344197]; RAB1B (BioGRID) [PMID 26344197, 34079125]; RAB2A (BioGRID) [PMID 26344197, 34079125, 35271311]; RAB35 (BioGRID) [PMID 34079125]; RAB3A (BioGRID) [PMID 35271311]; RAB3GAP1 (BioGRID) [PMID 34079125]; RAB3GAP2 (BioGRID) [PMID 34079125]; RAB5A (BioGRID) [PMID 26344197]; RAB5B (BioGRID) [PMID 26344197]; RAB5C (BioGRID) [PMID 26344197, 34079125, 35271311].
RPN1 interacts with RAB5IF (IntAct) [PMID 17353931]; RAB7A (BioGRID) [PMID 34079125]; RAB9A (BioGRID) [PMID 34079125]; RABL3 (BioGRID) [PMID 34079125]; RAC1 (BioGRID) [PMID 31871319]; RAC2 (BioGRID) [PMID 31871319]; RAC3 (BioGRID) [PMID 31871319]; RACK1 (BioGRID) [PMID 35271311]; RAD18 (BioGRID) [PMID 27377895]; RAD23A (HPRD) [PMID 12200120]; RAE1 (IntAct) [PMID 28877994]; RAF1 (IntAct/BioGRID) [PMID 36244648, 37045861]; RAI14 (IntAct) [PMID 28877994]; RALBP1 (IntAct) [PMID 28877994]; RALY (IntAct) [PMID 28877994]; RARS1 (IntAct) [PMID 28877994]; RB1CC1 (BioGRID) [PMID 34226595]; RBBP4 (IntAct/HPRD) [PMID 16169070]; RBBP5 (IntAct) [PMID 28877994]; RBFOX2 (BioGRID) [PMID 34133714]; RBM14 (BioGRID) [PMID 35271311]; RBM39 (BioGRID) [PMID 28302793]; RBM4 (IntAct) [PMID 28877994]; RBM8A (BioGRID) [PMID 35271311]; RC3H1 (BioGRID) [PMID 26170170].
RPN1 interacts with RCHY1 (BioGRID) [PMID 34091597]; RCN1 (IntAct) [PMID 28877994]; RDH13 (BioGRID) [PMID 26344197]; RDX (IntAct) [PMID 28877994]; RECQL4 (BioGRID) [PMID 29229926]; REEP4 (BioGRID) [PMID 34079125]; REEP5 (BioGRID) [PMID 34079125]; RELA (BioGRID) [PMID 35271311]; REPS1 (IntAct) [PMID 28877994]; RETREG1 (BioGRID) [PMID 34079125]; RFC4 (IntAct) [PMID 28877994]; RFT1 (BioGRID) [PMID 34079125]; RHBDD2 (BioGRID) [PMID 34079125]; RHOA (BioGRID) [PMID 31871319]; RHOB (BioGRID) [PMID 31871319]; RHOBTB1 (BioGRID) [PMID 31871319]; RHOC (BioGRID) [PMID 31871319]; RHOD (BioGRID) [PMID 31871319]; RHOF (BioGRID) [PMID 31871319]; RHOG (BioGRID) [PMID 31871319]; RHOH (BioGRID) [PMID 31871319]; RHOJ (BioGRID) [PMID 31871319]; RHOT2 (BioGRID) [PMID 32877691]; RHOU (BioGRID) [PMID 31871319]; RHOV (BioGRID) [PMID 31871319].
RPN1 interacts with RIN3 (IntAct/BioGRID) [PMID 32552912]; RMC1 (IntAct/BioGRID) [PMID 33144569]; RMDN3 (BioGRID) [PMID 32877691]; RND1 (BioGRID) [PMID 31871319]; RND2 (BioGRID) [PMID 31871319]; RND3 (BioGRID) [PMID 31871319]; RNF123 (BioGRID) [PMID 29676528]; RNF185 (BioGRID) [PMID 17558393]; RNF2 (BioGRID) [PMID 24457600]; RNF4 (BioGRID) [PMID 29180619]; RNH1 (IntAct) [PMID 28877994]; ROR2 (IntAct/BioGRID) [PMID 35384245]; RP2 (IntAct) [PMID 28877994]; RPL23A (BioGRID) [PMID 32788342]; RPL35 (BioGRID) [PMID 26344197]; RPL4 (IntAct) [PMID 28877994]; RPL5 (IntAct) [PMID 28877994]; RPL6 (IntAct) [PMID 28877994]; RPLP0 (IntAct) [PMID 28877994]; RPN2 (IntAct/BioGRID) [PMID 22939629, 24811749, 26344197, 28514442, 31831667, 32788342 and 3 more]; RPRD1B (IntAct) [PMID 28877994]; RPS6KB2 (BioGRID) [PMID 25324306]; RPSA (IntAct/BioGRID) [PMID 22939629, 28877994]; RRBP1 (IntAct/BioGRID) [PMID 28877994, 34079125]; RRP1 (BioGRID) [PMID 35271311].
RPN1 interacts with RRP1B (IntAct) [PMID 20926688]; RSPRY1 (IntAct) [PMID 28877994]; RTF2 (IntAct) [PMID 28877994]; RTN3 (BioGRID) [PMID 34079125]; RTN4 (BioGRID) [PMID 34079125]; RUFY1 (BioGRID) [PMID 36282215]; RUSF1 (BioGRID) [PMID 34079125]; SAFB (IntAct) [PMID 28877994]; SCAMP2 (BioGRID) [PMID 26344197]; SCARNA22 (BioGRID) [PMID 22751105]; SCCPDH (IntAct/BioGRID) [PMID 26186194, 28514442, 33961781]; SCD (BioGRID) [PMID 34079125, 35271311]; SCD5 (BioGRID) [PMID 34079125]; SDC4 (IntAct) [PMID 28877994]; SDHA (IntAct/BioGRID) [PMID 29128334]; SEC13 (IntAct) [PMID 28877994]; SEC16A (BioGRID) [PMID 34079125]; SEC22B (BioGRID) [PMID 34079125]; SEC23A (IntAct) [PMID 28877994]; SEC23B (IntAct) [PMID 28877994]; SEC24B (BioGRID) [PMID 35271311]; SEC24C (IntAct) [PMID 28877994]; SEC61B (BioGRID) [PMID 34079125, 35271311]; SEC62 (BioGRID) [PMID 34079125]; SEC63 (BioGRID) [PMID 33957083, 34079125].
RPN1 interacts with SEH1L (IntAct) [PMID 28877994]; SEL1L (BioGRID) [PMID 19706418]; SEM1 (IntAct) [PMID 24811749]; SEMA7A (IntAct) [PMID 28877994]; SENP2 (BioGRID) [PMID 29969578, 34079125]; SEPHS1 (IntAct) [PMID 28877994]; SEPTIN2 (IntAct) [PMID 28877994]; SEPTIN7 (IntAct) [PMID 28877994]; SERPINB1 (IntAct) [PMID 28877994]; SERPINH1 (IntAct) [PMID 28877994]; SET (IntAct) [PMID 28877994]; SETD1A (IntAct) [PMID 28877994]; SF1 (IntAct) [PMID 28877994]; SFPQ (IntAct) [PMID 28877994]; SGF29 (IntAct) [PMID 28877994]; SGTA (IntAct/BioGRID) [PMID 25416956, 28877994, 31515488, 32296183]; SH3GL1 (IntAct) [PMID 28877994]; SH3KBP1 (IntAct) [PMID 28877994]; SHKBP1 (IntAct) [PMID 28877994]; SIGIRR (IntAct/HPRD) [PMID 16169070]; SIN3B (BioGRID) [PMID 32788342]; SIPA1L3 (IntAct) [PMID 28877994]; SLBP (IntAct) [PMID 28877994]; SLC12A2 (BioGRID) [PMID 34079125]; SLC15A3 (IntAct/BioGRID) [PMID 30833792].
RPN1 interacts with SLC15A4 (IntAct) [PMID 32433612]; SLC16A11 (IntAct) [PMID 28666119]; SLC25A1 (BioGRID) [PMID 27684187]; SLC25A3 (BioGRID) [PMID 26344197]; SLC25A46 (BioGRID) [PMID 32877691]; SLC25A5 (BioGRID) [PMID 22939629]; SLC27A4 (BioGRID) [PMID 34079125]; SLC29A1 (BioGRID) [PMID 34079125]; SLC2A1 (IntAct) [PMID 28877994]; SLC2A3 (IntAct) [PMID 28877994]; SLC30A9 (BioGRID) [PMID 32788342]; SLC33A1 (BioGRID) [PMID 34079125]; SLC38A2 (BioGRID) [PMID 34079125]; SLC39A10 (BioGRID) [PMID 34079125]; SLC39A7 (BioGRID) [PMID 34079125]; SLC3A2 (IntAct/BioGRID) [PMID 28877994, 34079125]; SLC41A3 (BioGRID) [PMID 34079125]; SLC4A2 (BioGRID) [PMID 32788342, 34079125]; SLC4A7 (BioGRID) [PMID 34079125]; SLC6A15 (BioGRID) [PMID 34079125]; SLC6A6 (BioGRID) [PMID 34079125]; SLC6A8 (BioGRID) [PMID 34079125]; SLC7A1 (BioGRID) [PMID 34079125]; SLC7A5 (BioGRID) [PMID 34079125]; SLC9A1 (BioGRID) [PMID 32788342, 34079125].
RPN1 interacts with SLX4IP (IntAct/BioGRID) [PMID 19596235]; SMARCB1 (BioGRID) [PMID 30178299]; SMG7 (BioGRID) [PMID 35271311]; SMIM22 (IntAct) [PMID 29765154]; SMN1 (IntAct) [PMID 28877994]; SMN2 (IntAct) [PMID 28877994]; SMPD4 (BioGRID) [PMID 34079125]; SMPDL3B (IntAct) [PMID 28877994]; SMTN (IntAct) [PMID 28877994]; SNAI1 (BioGRID) [PMID 29331416]; SNAP47 (BioGRID) [PMID 34079125]; SND1 (BioGRID) [PMID 22939629]; SNRNP200 (IntAct) [PMID 24811749]; SNRNP70 (IntAct) [PMID 28877994]; SNW1 (IntAct) [PMID 28877994]; SNX19 (BioGRID) [PMID 34079125]; SNX9 (IntAct) [PMID 28877994]; SOAT1 (BioGRID) [PMID 32788342, 34079125]; SORBS1 (IntAct) [PMID 28877994]; SORBS2 (IntAct) [PMID 28877994]; SORBS3 (IntAct) [PMID 28877994]; SORD (IntAct) [PMID 28877994]; SOX2 (BioGRID) [PMID 34732716]; SPCS2 (BioGRID) [PMID 34079125]; SPECC1 (IntAct) [PMID 28877994].
RPN1 interacts with SPECC1L (IntAct) [PMID 28877994]; SPINT1 (IntAct) [PMID 28877994]; SPRTN (BioGRID) [PMID 33567341]; SPTAN1 (IntAct) [PMID 28877994]; SPTBN1 (IntAct) [PMID 28877994]; SPTLC1 (BioGRID) [PMID 35271311]; SQSTM1 (IntAct) [PMID 28877994]; SRBD1 (BioGRID) [PMID 34079125]; SRC (IntAct) [PMID 28877994]; SRP19 (BioGRID) [PMID 35271311]; SRP68 (BioGRID) [PMID 35271311]; SRPRA (BioGRID) [PMID 34079125]; SRPRB (BioGRID) [PMID 34079125]; SRRM2 (IntAct) [PMID 28877994]; SRRT (IntAct) [PMID 28877994]; SRSF1 (DIP) [PMID 25210169]; SSB (IntAct) [PMID 28877994]; SSR1 (IntAct/BioGRID) [PMID 26344197, 28877994, 32788342, 34079125, 35271311]; SSR2 (BioGRID) [PMID 26344197]; SSR3 (BioGRID) [PMID 22939629, 32788342, 35271311]; SSR4 (BioGRID) [PMID 26344197, 35271311]; ST7 (BioGRID) [PMID 29395067, 34079125]; STAB1 (IntAct/BioGRID) [PMID 30021884]; STARD10 (IntAct) [PMID 28877994]; STAU1 (BioGRID) [PMID 23125841, 30948266].
RPN1 interacts with STAU2 (BioGRID) [PMID 35271311]; STBD1 (BioGRID) [PMID 34079125]; STEAP3 (BioGRID) [PMID 34079125]; STIM1 (BioGRID) [PMID 34079125]; STIM2 (BioGRID) [PMID 34079125]; STING1 (BioGRID) [PMID 32788342, 34079125]; STIP1 (BioGRID) [PMID 33239621]; STOML2 (IntAct) [PMID 28877994]; STON2 (IntAct) [PMID 28877994]; STRAP (IntAct) [PMID 28877994]; STT3A (IntAct/BioGRID) [PMID 30021884, 31831667, 32788342, 34079125, 35271311]; STT3B (IntAct/BioGRID) [PMID 19167329, 22939629, 26344197, 30021884, 31831667, 32788342 and 2 more]; STUB1 (IntAct) [PMID 28877994]; STX18 (BioGRID) [PMID 34079125]; STX3 (IntAct) [PMID 28877994]; STX5 (BioGRID) [PMID 34079125]; SUCLG2 (BioGRID) [PMID 26344197]; SUCO (BioGRID) [PMID 34079125]; SUGP1 (IntAct) [PMID 28877994]; SUGT1 (IntAct) [PMID 28877994]; SUN1 (BioGRID) [PMID 34079125]; SUN2 (BioGRID) [PMID 34079125]; SURF4 (BioGRID) [PMID 32788342, 34079125]; SV2A (BioGRID) [PMID 34079125]; SYAP1 (BioGRID) [PMID 34079125].
RPN1 interacts with SYNCRIP (IntAct/BioGRID) [PMID 22939629, 28877994]; SYNE1 (BioGRID) [PMID 34079125]; SYNE2 (BioGRID) [PMID 34079125]; SYNE3 (BioGRID) [PMID 34079125]; SYNJ1 (IntAct) [PMID 28877994]; SYNPO (IntAct) [PMID 28877994]; SYVN1 (BioGRID) [PMID 34079125]; TACC1 (BioGRID) [PMID 34079125, 35271311]; TALDO1 (IntAct) [PMID 28877994]; TAPT1 (BioGRID) [PMID 34079125]; TARDBP (IntAct) [PMID 28877994]; TBC1D2 (IntAct) [PMID 28877994]; TBC1D4 (IntAct) [PMID 28877994]; TBL1XR1 (IntAct) [PMID 28877994]; TBL2 (IntAct) [PMID 28877994]; TCEA1 (IntAct) [PMID 28877994]; TCOF1 (IntAct) [PMID 28877994]; TCP1 (BioGRID) [PMID 26344197]; TCTN1 (IntAct/BioGRID) [PMID 26638075]; TCTN2 (IntAct/BioGRID) [PMID 26638075]; TCTN3 (IntAct/BioGRID) [PMID 26638075]; TDRD12 (IntAct/BioGRID) [PMID 30021884]; TECR (BioGRID) [PMID 22939629, 26344197]; TEX101 (IntAct/BioGRID) [PMID 30097533]; TEX2 (BioGRID) [PMID 34079125].
RPN1 interacts with TEX264 (BioGRID) [PMID 34079125]; TFCP2 (BioGRID) [PMID 31501420]; TFG (IntAct) [PMID 28877994]; TFRC (IntAct/BioGRID) [PMID 28877994, 34709727]; TGFB1 (BioGRID) [PMID 27684187]; TGOLN2 (BioGRID) [PMID 35696571]; THG1L (IntAct) [PMID 28877994]; THOC6 (IntAct) [PMID 28877994]; TIA1 (BioGRID) [PMID 35271311]; TIAM1 (BioGRID) [PMID 32203420]; TIMM50 (IntAct) [PMID 28877994]; TIPARP (BioGRID) [PMID 35439318]; TJP1 (IntAct) [PMID 28877994]; TJP2 (IntAct) [PMID 28877994]; TJP3 (IntAct) [PMID 28877994]; TLCD2 (BioGRID) [PMID 34079125]; TM9SF3 (BioGRID) [PMID 34079125]; TMCO1 (BioGRID) [PMID 26344197]; TMEM106B (BioGRID) [PMID 33545068]; TMEM106C (BioGRID) [PMID 34079125]; TMEM109 (BioGRID) [PMID 32788342, 34079125]; TMEM131 (BioGRID) [PMID 34079125]; TMEM131L (BioGRID) [PMID 34079125]; TMEM161A (BioGRID) [PMID 34079125]; TMEM199 (BioGRID) [PMID 34079125].
RPN1 interacts with TMEM201 (BioGRID) [PMID 34079125]; TMEM209 (BioGRID) [PMID 34079125]; TMEM214 (BioGRID) [PMID 34079125]; TMEM230 (BioGRID) [PMID 34079125]; TMEM245 (BioGRID) [PMID 34079125]; TMEM258 (IntAct/BioGRID) [PMID 26472760, 31831667]; TMEM33 (BioGRID) [PMID 34079125]; TMEM35B (BioGRID) [PMID 34079125]; TMEM38B (BioGRID) [PMID 34079125]; TMEM39A (BioGRID) [PMID 34079125]; TMEM41B (BioGRID) [PMID 30352685]; TMEM43 (IntAct/BioGRID) [PMID 28877994, 35271311]; TMEM63B (IntAct/BioGRID) [PMID 26496610]; TMEM67 (IntAct/BioGRID) [PMID 26638075]; TMEM87A (BioGRID) [PMID 34079125]; TMEM9 (BioGRID) [PMID 34079125]; TMEM97 (BioGRID) [PMID 34079125]; TMOD1 (IntAct) [PMID 28877994]; TMOD3 (IntAct) [PMID 28877994]; TMPO (IntAct/BioGRID) [PMID 28877994, 28902428, 34079125, 35271311]; TMPRSS11B (BioGRID) [PMID 34709727]; TMPRSS2 (BioGRID) [PMID 34709727]; TMT1A (BioGRID) [PMID 34079125]; TMX1 (BioGRID) [PMID 34079125]; TMX4 (BioGRID) [PMID 34079125].
RPN1 interacts with TNIP2 (BioGRID) [PMID 27609421]; TNKS1BP1 (IntAct) [PMID 28877994]; TNRC6A (IntAct) [PMID 28877994]; TNRC6B (IntAct) [PMID 28877994]; TOM1 (IntAct) [PMID 28877994]; TOMM22 (BioGRID) [PMID 31536960]; TOMM40 (IntAct/BioGRID) [PMID 28877994, 31536960]; TOMM5 (BioGRID) [PMID 31536960]; TONSL (BioGRID) [PMID 35271311]; TOR1AIP1 (BioGRID) [PMID 34079125, 35271311]; TOR1AIP2 (BioGRID) [PMID 34079125]; TOX4 (BioGRID) [PMID 32788342]; TP53 (BioGRID) [PMID 32807901]; TP53I11 (BioGRID) [PMID 34079125]; TPM1 (IntAct) [PMID 28877994]; TPT1 (IntAct/BioGRID) [PMID 27607350, 35271311]; TPTE (IntAct/BioGRID) [PMID 28330616]; TREX1 (BioGRID) [PMID 28297665]; TRIM11 (BioGRID) [PMID 29581427]; TRIM13 (BioGRID) [PMID 34079125]; TRIM28 (IntAct) [PMID 28877994]; TRIM31 (BioGRID) [PMID 34650049]; TRIM33 (BioGRID) [PMID 36261009]; TRIM37 (BioGRID) [PMID 33194618]; TRIM67 (BioGRID) [PMID 36215168].
RPN1 interacts with TRIOBP (IntAct) [PMID 28877994]; TRPM4 (BioGRID) [PMID 34079125]; TRPM7 (BioGRID) [PMID 32788342, 34079125]; TUBA1B (IntAct) [PMID 28877994]; TUBA1C (IntAct/BioGRID) [PMID 26496610, 34079125]; TUBG1 (IntAct/BioGRID) [PMID 26496610]; TUFM (IntAct/BioGRID) [PMID 26344197, 28877994]; TWF1 (IntAct) [PMID 28877994]; TWF2 (IntAct) [PMID 28877994]; TXNIP (BioGRID) [PMID 29378950]; TYRO3 (IntAct/BioGRID) [PMID 35384245]; TYW1 (BioGRID) [PMID 34079125]; U2AF2 (BioGRID) [PMID 26641092]; UACA (IntAct) [PMID 28877994]; UBAC2 (BioGRID) [PMID 34079125]; UBB (IntAct/BioGRID) [PMID 28877994, 34079125]; UBC (BioGRID) [PMID 26912900]; UBE2J1 (BioGRID) [PMID 32788342, 34079125]; UBE2M (BioGRID) [PMID 28581483]; UBE2O (BioGRID) [PMID 36273042]; UBIAD1 (BioGRID) [PMID 34079125]; UBL4A (BioGRID) [PMID 23246001]; UBQLN1 (IntAct/BioGRID) [PMID 25416956, 31515488]; UBQLN2 (IntAct/BioGRID/HPRD) [PMID 12200120, 24811749, 30442662]; UBQLN4 (IntAct/BioGRID/HPRD) [PMID 16713569].
RPN1 interacts with UBXN1 (IntAct) [PMID 28877994]; UBXN4 (BioGRID) [PMID 34079125]; UBXN8 (BioGRID) [PMID 34079125]; UCHL3 (BioGRID) [PMID 30559450]; UFL1 (BioGRID) [PMID 32807901, 34079125]; UGT8 (BioGRID) [PMID 34079125]; UNC45A (IntAct) [PMID 28877994]; UNC93B1 (IntAct/BioGRID) [PMID 30833792]; UQCRC2 (BioGRID) [PMID 26344197]; URAD (IntAct/BioGRID) [PMID 30021884]; USE1 (BioGRID) [PMID 34079125]; USP10 (BioGRID) [PMID 32382008]; USP11 (BioGRID) [PMID 32703400, 33567341]; USP33 (BioGRID) [PMID 34079125]; USP49 (IntAct/BioGRID) [PMID 19615732]; USP5 (IntAct) [PMID 28877994]; USP7 (IntAct) [PMID 28877994]; UTS2B (IntAct/BioGRID) [PMID 30021884]; VANGL1 (BioGRID) [PMID 34079125]; VANGL2 (BioGRID) [PMID 34079125]; VAPA (BioGRID) [PMID 34079125, 35271311]; VAPB (BioGRID) [PMID 34079125]; VCAM1 (IntAct/BioGRID) [PMID 19738201, 22623428]; VCL (IntAct) [PMID 28877994]; VCP (IntAct/BioGRID) [PMID 23383273, 28877994, 35562734].
RPN1 interacts with VDAC1 (IntAct/BioGRID) [PMID 26344197, 29128334, 31536960]; VDAC2 (BioGRID) [PMID 22939629, 26344197, 31536960]; VDAC3 (BioGRID) [PMID 26344197, 31536960]; VEZT (BioGRID) [PMID 34079125]; VIL1 (IntAct) [PMID 28877994]; VIRMA (BioGRID) [PMID 29507755]; VKORC1L1 (BioGRID) [PMID 34079125]; VMP1 (BioGRID) [PMID 34079125]; VPS13A (BioGRID) [PMID 34079125]; VPS26A (IntAct) [PMID 28877994]; VPS37B (IntAct) [PMID 28877994]; VRK2 (BioGRID) [PMID 34079125, 35271311]; VTA1 (IntAct) [PMID 28877994]; VTCN1 (BioGRID) [PMID 32938586]; WDR1 (IntAct) [PMID 28877994]; WDR18 (IntAct) [PMID 28877994]; WDR41 (BioGRID) [PMID 34079125]; WDR5 (IntAct/BioGRID) [PMID 28877994, 33022573]; WDR7 (BioGRID) [PMID 35271311]; WDR77 (IntAct) [PMID 28877994]; WDR82 (IntAct) [PMID 28877994]; WFS1 (BioGRID) [PMID 32788342, 34079125]; WLS (BioGRID) [PMID 34079125]; WSB2 (IntAct/HPRD) [PMID 16169070]; WWOX (BioGRID) [PMID 30619736, 34079125].
RPN1 interacts with XRCC1 (IntAct) [PMID 28877994]; XRCC5 (IntAct) [PMID 28877994]; XRCC6 (IntAct) [PMID 28877994]; XRN1 (IntAct) [PMID 28877994]; XRN2 (IntAct) [PMID 28877994]; YAP1 (IntAct/BioGRID) [PMID 28877994, 31501420]; YBX1 (IntAct) [PMID 28877994]; YES1 (IntAct) [PMID 28877994]; YIF1A (BioGRID) [PMID 34079125]; YKT6 (BioGRID) [PMID 34079125]; YWHAE (IntAct) [PMID 28877994]; ZBED1 (IntAct) [PMID 28877994]; ZBTB18 (IntAct) [PMID 35800763]; ZBTB2 (BioGRID) [PMID 33301849]; ZC3H18 (BioGRID) [PMID 29298432]; ZC3HAV1 (BioGRID) [PMID 34079125, 35271311]; ZCCHC3 (IntAct) [PMID 28877994]; ZMPSTE24 (BioGRID) [PMID 34079125]; ZNF598 (BioGRID) [PMID 28685749]; ZNF703 (IntAct) [PMID 28877994]; ZNF746 (BioGRID) [PMID 25315684]; ZRANB1 (BioGRID) [PMID 35944360]; ZW10 (BioGRID) [PMID 34079125].
RPN1 is in a complex with CANX (CORUM) [PMID 22016385]; DAD1 (IntAct/CORUM) [PMID 12887896, 14681455, 27085638, 31831667]; DDOST (IntAct/CORUM) [PMID 12887896, 14681455, 22016385, 27085638, 31831667]; DERL1 (CORUM) [PMID 22016385]; DERL2 (CORUM) [PMID 22016385]; MAGT1 (IntAct/CORUM) [PMID 12887896, 14681455, 27085638, 31831667]; MLEC (IntAct) [PMID 14681455, 27085638, 31831667]; OST4 (IntAct) [PMID 14681455, 27085638, 31831667]; OSTC (IntAct) [PMID 14681455, 27085638, 31831667]; RPN2 (IntAct/CORUM) [PMID 12887896, 14681455, 22016385, 27085638, 31831667]; SELENOK (CORUM) [PMID 22016385]; SELENOS (CORUM) [PMID 22016385]; STT3A (IntAct/CORUM) [PMID 12887896, 14681455, 22016385, 27085638, 31831667]; STT3B (IntAct/CORUM) [PMID 12887896, 14681455, 27085638, 31831667]; TMEM258 (IntAct) [PMID 14681455, 27085638, 31831667]; TUSC3 (CORUM) [PMID 12887896]; VCP (CORUM) [PMID 22016385].